Hair Color
Homo sapiens, DisGeNET, all sources

UMLS: C0018498
Class: Organism Attribute

Score 0.1 to 0.3 (130):
- AFG3L1P (AFG3 like matrix AAA peptidase subunit 1, pseudogene)
- AQP4 (aquaporin 4)
- ATP1B3 (ATPase Na+/K+ transporting subunit beta 3)
- TMEM258 (transmembrane protein 258)
- CHN1 (chimerin 1)
- DPEP1 (dipeptidase 1)
- EPHB4 (EPH receptor B4)
- ETV1 (ETS variant transcription factor 1)
- FANCA (FA complementation group A)
- FGF5 (fibroblast growth factor 5)
- DRC4 (dynein regulatory complex subunit 4)
- GRM5 (glutamate metabotropic receptor 5)
- GRM7 (glutamate metabotropic receptor 7)
- HEXB (hexosaminidase subunit beta)
- HOXC13 (homeobox C13)
- IL16 (interleukin 16)
- IRF4 (interferon regulatory factor 4)
- KRT31 (keratin 31)
- MARK3 (microtubule affinity regulating kinase 3)
- MC1R (melanocortin 1 receptor)
- KITLG (KIT ligand)
- MITF (melanocyte inducing transcription factor)
- MSH5 (mutS homolog 5)
- MSX2 (msh homeobox 2)
- NFIA (nuclear factor I A)
- OCA2 (OCA2 melanosomal transmembrane protein)
- OVOL1 (ovo like transcriptional repressor 1)
- PAX3 (paired box 3)
- PDE6G (phosphodiesterase 6G)
- PEX14 (peroxisomal biogenesis factor 14)
- PKHD1 (PKHD1 ciliary IPT domain containing fibrocystin/polyductin)
- PPM1A (protein phosphatase, Mg2+/Mn2+ dependent 1A)
- PRIM2 (DNA primase subunit 2)
- PTAFR (platelet activating factor receptor)
- RAD51B (RAD51 paralog B)
- RPS11 (ribosomal protein S11)
- SGK1 (serum/glucocorticoid regulated kinase 1)
- ST3GAL4 (ST3 beta-galactoside alpha-2,3-sialyltransferase 4)
- SP2 (Sp2 transcription factor)
- TBCD (tubulin folding cofactor D)
- TCF20 (transcription factor 20)
- TYR (tyrosinase)
- EZR (ezrin)
- CDC42BPA (CDC42 binding protein kinase alpha)
- PPFIBP2 (PPFIB scaffold protein 2)
- BCAS1 (brain enriched myelin associated protein 1)
- CDK10 (cyclin dependent kinase 10)
- HERC2 (HECT and RLD domain containing E3 ubiquitin protein ligase 2)
- LHX2 (LIM homeobox 2)
- CREB5 (cAMP responsive element binding protein 5)
- AKAP12 (A-kinase anchoring protein 12)
- VGLL4 (vestigial like family member 4)
- GAB2 (GRB2 associated binding protein 2)
- TUBB3 (tubulin beta 3 class III)
- CHL1 (cell adhesion molecule L1 like)
- MRAS (muscle RAS oncogene homolog)
- RALY (RALY heterogeneous nuclear ribonucleoprotein)
- TCF25 (TCF25 ribosome quality control complex subunit)
- SYNE2 (spectrin repeat containing nuclear envelope protein 2)
- KIAA0930 (KIAA0930)
- MED13L (mediator complex subunit 13L)
- AMACR (alpha-methylacyl-CoA racemase)
- PLXNB2 (plexin B2)
- ANKRD11 (ankyrin repeat domain 11)
- NTM (neurotrimin)
- SLC45A2 (solute carrier family 45 member 2)
- LEF1 (lymphoid enhancer binding factor 1)
- CDK5RAP1 (CDK5RAP1 mitochondrial tRNA methylthiotransferase)
- PADI3 (peptidyl arginine deiminase 3)
- CLIC5 (CLIC family member 5)
- BNC2 (basonuclin zinc finger protein 2)
- DEF8 (differentially expressed in FDCP 8 homolog)
- CDKAL1 (CDKAL1 threonylcarbamoyladenosine tRNA methylthiotransferase)
- LGR4 (leucine rich repeat containing G protein-coupled receptor 4)
- SOX6 (SRY-box transcription factor 6)
- PIGV (phosphatidylinositol glycan anchor biosynthesis class V)
- NPLOC4 (NPL4 homolog, ubiquitin recognition factor)
- EXOC2 (exocyst complex component 2)
- FMN2 (formin 2)
- SLC12A9 (solute carrier family 12 member 9)
- ZMIZ1 (zinc finger MIZ-type containing 1)
- SNX16 (sorting nexin 16)
- DBNDD1 (dysbindin domain containing 1)
- AHNAK (AHNAK nucleoprotein)
- ERMP1 (endoplasmic reticulum metallopeptidase 1)
- FRAS1 (Fraser extracellular matrix complex subunit 1)
- TMEM163 (transmembrane protein 163)
- ARHGAP24 (Rho GTPase activating protein 24)
- TSPAN10 (tetraspanin 10)
- ADGRV1 (adhesion G protein-coupled receptor V1)
- GFM2 (GTP dependent ribosome recycling factor mitochondrial GFM2)
- KIRREL3 (kirre like nephrin family adhesion molecule 3)
- SLC49A4 (solute carrier family 49 member 4)
- KRT87P (keratin 87, pseudogene)
- KIR3DL3 (killer cell immunoglobulin like receptor, three Ig domains and long cytoplasmic tail 3)
- SLC24A4 (solute carrier family 24 member 4)
- SPATA2L (spermatogenesis associated 2 like)
- SPATA33 (spermatogenesis associated 33)
- DNAI3 (dynein axonemal intermediate chain 3)
- ZNF831 (zinc finger protein 831)
- PIGU (phosphatidylinositol glycan anchor biosynthesis class U)
- WIPF2 (WAS/WASL interacting protein family member 2)
- AQP4-AS1 (AQP4 antisense RNA 1)
- CIROZ (ciliated left-right organizer protein containing ZP-N domains)
- PEBP4 (phosphatidylethanolamine binding protein 4)
- BRD10 (bromodomain containing 10)
- TPCN2 (two pore segment channel 2)
- JAZF1 (JAZF zinc finger 1)
- ATXN7L1 (ataxin 7 like 1)
- ZBTB38 (zinc finger and BTB domain containing 38)
- CFAP299 (cilia and flagella associated protein 299)
- RPL34-DT (RPL34 divergent transcript)
- RSPO2 (R-spondin 2)
- FREM2 (FRAS1 related extracellular matrix 2)
- LINC-PINT (long independently transcribed non-coding RNA, p53 induced transcript)
- LINC02898 (long independently transcribed non-coding RNA 2898)
- KIR2DP1 (killer cell immunoglobulin like receptor, two Ig domains pseudogene 1)
- HNRNPA1P36 (heterogeneous nuclear ribonucleoprotein A1 pseudogene 36)
- EDNRB-AS1 (EDNRB antisense RNA 1)
- SP2-AS1 (SP2 antisense RNA 1)
- MSH5-SAPCD1 (MSH5-SAPCD1 readthrough (NMD candidate))
- HOXC13-AS (HOXC13 antisense RNA)
- LINC01505 (long independently transcribed non-coding RNA 1505)
- LINC01425 (long independently transcribed non-coding RNA 1425)
- LINC01411 (long independently transcribed non-coding RNA 1411)
- PTCSC2 (papillary thyroid carcinoma susceptibility candidate 2)
- LINC02428 (long independently transcribed non-coding RNA 2428)
- LINC01714 (long independently transcribed non-coding RNA 1714)
- LINC02105 (long independently transcribed non-coding RNA 2105)
- LINC01956 (long independently transcribed non-coding RNA 1956)
